# negative regulation of prostaglandin biosynthetic process

Organism: Rattus norvegicus
Source: Gene Ontology annotations
Aspect: biological process
Evidence codes: IEA electronic annotation; IGI genetic interaction; ISO sequence orthology

Any process that stops, prevents, or reduces the frequency, rate or extent of the chemical reactions and pathways resulting in the formation of prostaglandin.

Genes annotated directly (4):
- Mir132 (microRNA 132): involved in, IGI with RNAcentral:URS0000028BB8_10116 (part of negative regulation of cellular response to oxidative stress) PMID:29207094; IGI with RNAcentral:URS00006054DA_10116 (part of negative regulation of cellular response to oxidative stress) PMID:29207094
- Mir204 (microRNA 204): involved in, ISO
- Pibf1 (progesterone immunomodulatory binding factor 1): involved in, IEA; ISO
- Sirt1 (sirtuin 1): involved in, ISO

Identifier: GO:0031393
Synonyms: down regulation of prostaglandin biosynthetic process; down-regulation of prostaglandin biosynthetic process; downregulation of prostaglandin biosynthetic process; negative regulation of prostaglandin anabolism; negative regulation of prostaglandin biosynthesis; negative regulation of prostaglandin formation
Parent terms: is a regulation of prostaglandin biosynthetic process; is a negative regulation of fatty acid biosynthetic process
Regulates: negatively regulates prostaglandin biosynthetic process
